Set: Familial Generalized Lipodystrophy
Species: Homo sapiens
Database: Harmonizome dataset DisGeNET Gene-Disease Associations
Link: https://www.disgenet.org/browser/0/1/0/C0221032
Set type: disease
Association: gene-disease associations curated from genetic association studies
Measurement: genetic association by data aggregation from genome-wide association and other genetic association studies

Genes (48):
LPIN1, ANGPTL3, EMD, MUC1, MFAP1, GZMB, AGPAT1, SOST, AGPAT2, LEP, DMD, KCNJ6, SETD2, LMNA, PLIN1, FOS, POLR3A, HIF1A, SLC2A2, CAV3, GART, AGL, APRT, GH1, INSR,
ADIPOQ, SETX, ZMPSTE24, GARS1, PCYT1A, ADRB3, HNF4A, PDE3B, PPARG, CAV1, SNAP23, MAT1A, GCG, FBN1, LPIN2, BEST1, CAVIN1, ACAT1, AIFM1, NOX1, BSCL2, ETFA, GZMH
